Lrrc3
Mus musculus, miEAA, miRTarBase mature

microRNAs (13):
mmu-miR-201-5p, mmu-miR-1896, mmu-miR-17-5p, mmu-miR-24-3p, mmu-miR-129-1-3p, mmu-miR-3085-3p, mmu-miR-3064-5p, mmu-miR-3071-5p, mmu-miR-129-2-3p, mmu-miR-5125, mmu-miR-3470b, mmu-miR-3110-5p, mmu-miR-3087-3p
